# PCF11 (PCF11 cleavage and polyadenylation factor subunit)

Organism: Homo sapiens
Source: ChIP-Atlas target genes
Method: ChIP-seq peaks within 1 kb of the transcription start site, averaged over public experiments; at most 1,000 genes are listed

Genes ranked by mean peak score (1000):
FLOT1, SCRIB, DVL2, B3GALT4, KRABD2, SNAPC5, SYCE2, ZC3H10, MAZ, ZNF34, CHMP2A, C12orf57, ARFGAP2, THOC6, HCFC1R1, POLDIP3, AMDHD2, UBE3C, C18orf32, VPS28, PHF1, RAD23A, WDR74, H4C12, PYGO2,
LOC101928120, PEX39, JMJD8, EXOSC6, ATP5F1E, ADARB1, OSCAR, NDUFA3, MRPL53, TEKTIP1, CD68, DNAJB4, POU2F3, SIRT4, GCN1, H4C3, SUMF2, GPAA1, FAM131A, SLC25A10, KIF27, EPN1, H4C15, H4C14, GSTA4,
MSH4, H3C15, H3C14, H1-2, DNAJB14, PRRT2, SURF6, RFX1, DNAJC9, H4C11, VPS9D1, SECISBP2, H2BC5, CUL7, GRAMD2A, ILF2, H2AC19, H2AC18, POLR2J3, ZNF335, HMCES, DPH7, POLG2, MRPL24, ATAT1,
NEK6, ARHGEF1, ZNF580, H1-4, SH3BGRL3, SIX5, CCDC24, NAPRT, FLOT2, ABTB1, TLCD1, CRTC2, RGL2, DDAH2, SCAMP3, DRG2, RRP36, NUCKS1, H2AC21, H2AC20, EDC4, TTC38, MMP24OS, MMP24-AS1-EDEM2, SACK1E,
ZCCHC14, PCBP4, RIT1, SNAP47, SLC35E2B, RHOT2, CYRIB, DECR2, VEZF1, CELF1, NDUFS3, KBTBD4, NLRX1, ZNF446, SRRT, PCBP2, HNRNPF, ZBTB45, WDR70, PAK4, INPP5E, H2BC21, VPS37D, GTF2IRD2B, C19orf53,
SWSAP1, PPEF1, TTI2, MEGF9, COX20, TTC33, POMZP3, DAPK3, FCHO1, POLD1, HDAC10, C8orf82, PAIP1, NR6A1, GPAM, DIP2C, CCDC80, ZDHHC12, SMCO4, CACTIN, C6orf47, H2BC4, H2AC6, SORBS1, H2BC11,
H2AC11, RNF130, ZNF653, TJP3, PAPPA, SLC29A3, HSD17B8, SETD1A, CCDC107, ANTKMT, UCKL1, FXN, H4C8, PRKRIP1, GPN2, RALGDS, H4C2, SGSM1, EHBP1L1, DALRD3, NAA80, LRRC37A3, LCOR, HYAL3, PIGBOS1,
PIGB, TEDC2, RCE1, TSC1, GFI1B, EHMT1, RPS29, NECAB3, JRK, H3C1, TCF3, PDCD6, HYI, CLK3, NAT10, CPPED1, RAB3IL1, SIRT7, SUMO2, VARS2, DHRS11, CSNK1G1, PDLIM1, USP21, CEMP1,
SYNRG, MTRNR2L8, RNF225, BACC1, PKD2L2, ADA, SCML1, SMDT1, ADAMTS10, AHCY, COASY, SMARCB1, FBXL16, ZBTB12, PABPN1, CISD3, GADD45B, NRAS, CCDC85B, GABARAP, ZCCHC4, WDR90, H4C1, CYBA, UBFD1,
EARS2, INTS15, GANAB, SRRD, HPS4, JMJD7-PLA2G4B, JMJD7, TSPAN31, BAZ2A, MAD1L1, SPIRE2, HAGHL, TFPT, PRPF31, C1QTNF6, VCL, POFUT4, SGSM3, DHPS, MAN2C1, EFNA4, METTL14, OSGIN1, PHPT1, EIF4A1,
ATXN2L, ZC3H7A, EFR3A, VPS37C, SHFL, SELENOH, POLR2C, RUSC1, ATG16L1, MST1, MLXIP, NXF1, ARL6IP4, NFIC, LLGL2, SRRM3, POLR3E, WDR6, SH3GLB2, MAPK8IP3, PPP5D1P, NOP2, H4C5, CCDC34, CALM3,
MYG1, CCAR2, PIGO, MROH6, DEPDC5, PARP2, CD320, PNPLA6, CS, MADD, CHST12, C5orf24, ATE1, PIP5KL1, TKT, SF3B6, FAM228B, CCDC22, CLSTN1, PPP1R7, PASK, TULP3, PRKAG1, KXD1, SMN2,
SMN1, MBD3, RAB8A, C2, CCDC78, MTHFSD, FAM174C, CFAP418, SLC50A1, TMEM267, TRIP13, BRD9, TIMM10, PDE4A, MOV10, ZFTRAF1, ZNF513, GBA1, VWA7, SRPK1, ORAI3, SLC25A42, SLC38A2, GFER, NPAS4,
ZDHHC24, ACTN3, TIMM13, PDF, NDST2, CNOT8, AKAP8, RNPS1, DUT, FBXW9, PMM1, SEC16A, C9orf163, LTA4H, HSPA6, ICAM1, GFM1, FAM156B, FAM156A, TAF10, TRMT1, DNAJC11, SIPA1, NCBP3, RPS15A,
H1-5, POFUT1, PLAGL2, NPM3, DENND4B, GGA2, SLC38A10, ING5, UBE2E2, RANGRF, DNAAF3, MATK, RHBDF1, TMEM259, ARHGAP4, ST3GAL3, POLG, FAM131C, H4C9, PSMD9, HPD, TUSC2, TCIRG1, MTF2, ROGDI,
GALNT10, DNAJC21, ATXN7L2, DOCK7, TNS2, SNUPN, SLC25A20, GPS2, SRSF6, AARS2, PAXBP1, LRRC73, TSFM, MTCL2, CLIC3, ST6GALNAC6, NDUFS7, MKNK2, PSMG1, LIFR, XTBD1, BRAP, ACAD10, H2AC16, TARBP1,
ZNF212, SPOUT1, SF3A3, UQCR11, SLC39A13, SERINC4, HYPK, CPSF1, AP2S1, MAN1B1, OTULINL, WDR24, GAMT, DAP, TXN2, PARVA, DNASE1L2, CLTB, PACS1, SLC25A6, TMEM179B, MIER1, RILP, ABCB6, RCOR3,
LUC7L2, FMC1-LUC7L2, AP3S2, RPL36, ELK1, H3C8, KPNB1, BAG6, PPP1R35, NOLC1, MRPL34, HM13, FGGY, BSCL2, ZBTB4, POLR2A, APTX, NME1-NME2, NME1, TAOK2, KDM3B, GET4, ZNF584, CHEK1, MAML1,
CSKMT, C11orf98, ACTA2, SPATA2, PHF21A, MFSD12, HMGN2, ZNF234, BRICD5, AKT2, SRXN1, NANOS1, ABCF3, E2F3, HSD3B7, ZNF865, FNBP1, CABIN1, GPR137, POM121C, MAGI3, FAM133B, VTI1B, TXNDC17, KIAA0753,
VPS4A, IMPDH2, CTBP1, ACOX3, XRN1, SMARCD1, RNF166, CTU2, PPP1R37, BRIX1, FADS2, PSMB7, RNASE1, NDUFB2, MRPS33, ZNHIT2, WBP1, CSRNP1, ARAF, USF2, WBP1L, LMO4, POR, NDUFB10, CDK5R1,
TTLL3, POLR2H, H3C2, NCOA5, GGT1, FDX2, B4GAT1, H3C13, BEGAIN, GNAL, SLC44A1, AMACR, SLC35A2, MEMO1, RBM4, FBXO4, ECI1, RAB4B, RBM4B, B3GAT3, KNL1, KLHDC4, C5AR2, CAMSAP2, ADPRS,
SRPK2, H2BC18, PKNOX1, BCAR3, TOMM6, TMEM132A, WHR1, DXO, YJU2B, TMC7, TOB2, LRRC24, ALDH3B1, DOCK6, DMPK, SYT7, NADK2, MRPS5, NUBP1, TAF6L, SERPINH1, GSTO2, TESC, CHD1L, CEMIP,
MFN2, DIDO1, APOE, CXorf58, KLC2, COX19, CCN5, C17orf58, SPEF1, RPL37, ZBTB35, NCOA6, TDRD7, SSRP1, SAFB2, SAFB, TIGD3, INTS6, CDK11A, TEX52, SCFD1, IL11RA, TMC6, PACS2, BRF1,
CSRNP2, NAXE, H4C16, CHRND, SH3GL1, QSOX2, DONSON, DOK4, OPA3, H2BC12, H2AC12, EPS15, TMEM9, STOML1, RBM14-RBM4, RBM14, SEPTIN9, ASS1, MAP3K2, FRA10AC1, TOM1, MRM1, MAPRE1, KATNIP, GTF3C1,
DPY19L4, PTP4A3, SLC33A2, KAT8, SMARCA4, CCDC138, GTPBP6, SDC4, MIOX, TAF4, NIFK, NAE1, SUMO3, H2BC17, H2AC17, CCDC59, SPOCD1, MRPL40, HIRA, EIF2D, COG2, PRPF18, ANKRD54, SNX16, ERAP1,
CELSR3, CAPNS1, ZSCAN25, SSNA1, CLASRP, ANAPC2, NUDT17, STX16, SSC5D, TOP3B, ARAP1, NME3, CIRBP, NSD2, NME2, ADPRHL1, DCLRE1B, MRPS23, FBXW5, C8G, TOMM22, PMF1-BGLAP, PMF1, PCID2, KMT2A,
CUL4A, BRWD1, SLITRK5, CAP1, POLR2J, GTF2A2, DNAJC5, KANK2, UBXN2A, TRIP4, SRSF4, DPP3, IRF2BP2, ATXN7L3, MELTF, SPSB3, SLK, SAV1, RABGGTA, HNRNPUL1, GEMIN7, TMPRSS9, ZFX, USP35, KCTD21,
DYNC2I2, ZNF84, NLE1, THEM4, SEC31A, DDX46, TEDC1, TENT4A, KRABD5, LOC114841035, FKBP2, TTYH3, TTC16, RITA1, PTRH1, PIP4K2B, DPP9, DDX54, ARHGEF3, SLC39A3, RAB5B, MCOLN1, EVL, PRSS27, OVCA2,
NAA60, H2BC8, H2AC8, CNTRL, C5, LARP1, SSBP1, PITX3, MRPL38, ZFAND1, TPM4, TARBP2, PRKAB2, PHAX, NELFB, ATG101, CYB561D1, CSPP1, SNRPE, SEMA4B, ZNF581, NUMBL, MTA2, DDX56, OSMR,
KIF2C, MAF1, MBD4, LDLRAP1, IFT122, IFRD2, EXOC2, ABCC3, FAM25G, FAM25C, MIDN, TAF1D, SYNJ2, DNAJC14, BKGD, H2BC15, H2AC15, STX6, FBXL17, MYCL, H3C7, H2BC9, BAD, ARL8B, ZNF672,
PNPLA4, LRRC59, PSMD3, SLC60A2, DNAAF8, ANKS3, CEND1, THOC5, RUFY2, RIN1, MRPS15, METTL26, SCYL3, DCAKD, RUVBL1, LOC100287896, LIPT2, EEFSEC, SRRM2, SRA1, ASXL1, SFXN1, RPL5, PITPNM2, ATG4D,
DGAT2, CLK2, PATZ1, TEX261, TATDN3, NSL1, ARHGEF11, FLYWCH1, SLC27A4, ICE1, ARHGEF16, TUBGCP3, MED7, HIF1AN, BBC3, MGLL, TSLIG3B, SLC66A3, H3C4, H2BC7, H2AC7, TAPBP, STS, RXRA, RCCD1,
R3HCC1, OTUD7A, MLX, UBTF, RELB, CDKN2A, ARL14EP, RUFY1, GON4L, PPP1R15B, CRK, PEMT, GOT1, CBFA2T2, SH2B1, TYSND1, INTS1, MRPS2, PIERCE1, SIRT1, CASP2, ASF1A, HNRNPU, ARRDC1, KAT6A,
ACBD6, ZER1, DSTYK, ATAD3A, SLC36A4, RAB11A, EIF2S3, C17orf75, ANAPC15, CDH24, BORCS5, TFAP4, CNOT6, TMEM87B, SLC12A3, RPS5, S100A13, PRKCA, NDUFS6, MRPL36, CHTOP, DDB2, TADA1, KCNJ15, AZU1,
AXL, ANKRD13C, ADK, TP53RK, SPHK2, RPL18, RHBDL1, BRD3, TUBGCP6, PGPEP1, DNAJC4, DNAI4, NR4A1, DGCR8, ARMC7, MINK1, CLYBL, PDE4D, MYO18A, ACADVL, USP15, FBLN1, SUB1, NUDT16L1, MRPL12,
TLE5, SLC16A3, RASSF1, ARHGAP32, SNRNP25, POLR3K, RRP8, NPRL2, ILK, CYB561D2, LRP2BP, CDC42BPG, ANKRD37, ZNF787, LMTK3, TBL1X, SUV39H1, NBN, EBAG9, CRBN, SMG8, PTP4A1, TTYH2, HEXIM1, DYRK1A,
DPP8, ZNF554, SDHAF2, RABEP2, PTCD1, MTRNR2L2, GLI4, ENTREP3, CPSF7, CPSF4, CLN6, TMEM185B, SH2D2A, PTBP1, NTRK1, MLST8, TLCD2, SLC71A1, SIVA1, NOB1, LPP, CCDC97, MROH1, STAT5B, MYC,
MVB12A, GFPT2, ITGB3BP, EFCAB7, POLE4, UTP4, PKMYT1, PACSIN3, DERPC, CHTF8, TKFC, POMGNT1, DDB1, DCAF10, ARHGEF12, RANBP3, CHD7, BCOR, TFAP2A, PSMB10, NTAN1, NELFCD, TCF25, TAMM41, C16orf46,
SOAT1, CKS2, ANKRD46, BANP, MEF2A, RAD52, RABIF, PDE3A, HSP90AA1, SRD5A1, PHLDA2, NUS1, LAMP1, COQ7, NUF2, YY1, TMEM242, SMTN, H2BC13, H2AC13, BMS1, ADCY9, PPIA, ERCC5, EIF1AD,
BANF1, CTDSP1, ALDH1B1, SPTAN1, GTF3C5, LITAF, MED16, DCXR, TMEM37, HOXA5, DDX5, MXI1, KDM1A, FMC1, RPLP0, RPL26L1, PRMT1, RNF220, SMURF1, PRKD2, DDX18, CLPB, TRIM37, PROSER2, DHX8
